axon (GO:0030424)
Mus musculus, miEAA, GO Annotations indirect mature

microRNAs (402):
mmu-let-7b-5p, mmu-let-7c-5p, mmu-let-7d-5p, mmu-miR-100-5p, mmu-miR-101a-3p, mmu-miR-101b-3p, mmu-miR-103-3p, mmu-miR-105, mmu-miR-106a-5p, mmu-miR-107-3p, mmu-miR-10a-3p, mmu-miR-10a-5p, mmu-miR-10b-5p, mmu-miR-1187, mmu-miR-1192, mmu-miR-1194, mmu-miR-1195, mmu-miR-1197-3p, mmu-miR-1198-5p, mmu-miR-1199-5p, mmu-miR-122-5p, mmu-miR-124-3p, mmu-miR-124-5p, mmu-miR-125a-5p, mmu-miR-125b-5p,
mmu-miR-1264-3p, mmu-miR-126a-5p, mmu-miR-128-3p, mmu-miR-129-1-3p, mmu-miR-129-2-3p, mmu-miR-129-5p, mmu-miR-1306-5p, mmu-miR-130a-3p, mmu-miR-130b-3p, mmu-miR-132-3p, mmu-miR-133a-3p, mmu-miR-134-5p, mmu-miR-135a-5p, mmu-miR-135b-5p, mmu-miR-136-5p, mmu-miR-137-3p, mmu-miR-138-5p, mmu-miR-140-5p, mmu-miR-141-3p, mmu-miR-142a-3p, mmu-miR-143-3p, mmu-miR-143-5p, mmu-miR-144-3p, mmu-miR-145a-5p, mmu-miR-146a-5p,
mmu-miR-146b-5p, mmu-miR-148a-3p, mmu-miR-148b-3p, mmu-miR-149-5p, mmu-miR-150-5p, mmu-miR-152-3p, mmu-miR-153-3p, mmu-miR-155-5p, mmu-miR-15a-5p, mmu-miR-15b-5p, mmu-miR-16-5p, mmu-miR-17-3p, mmu-miR-17-5p, mmu-miR-181a-5p, mmu-miR-181b-5p, mmu-miR-184-3p, mmu-miR-185-5p, mmu-miR-186-5p, mmu-miR-188-5p, mmu-miR-1894-3p, mmu-miR-1896, mmu-miR-1897-5p, mmu-miR-18a-5p, mmu-miR-18b-5p, mmu-miR-1903,
mmu-miR-1905, mmu-miR-1906, mmu-miR-1907, mmu-miR-190a-5p, mmu-miR-1912-3p, mmu-miR-1927, mmu-miR-1931, mmu-miR-194-5p, mmu-miR-1941-5p, mmu-miR-1942, mmu-miR-1943-5p, mmu-miR-1949, mmu-miR-1954, mmu-miR-1955-3p, mmu-miR-1958, mmu-miR-195a-5p, mmu-miR-1960, mmu-miR-1964-5p, mmu-miR-1971, mmu-miR-1981-5p, mmu-miR-199a-3p, mmu-miR-199a-5p, mmu-miR-199b-3p, mmu-miR-19a-3p, mmu-miR-19b-3p,
mmu-miR-1a-3p, mmu-miR-1b-5p, mmu-miR-200a-3p, mmu-miR-200b-3p, mmu-miR-200c-3p, mmu-miR-203-3p, mmu-miR-204-5p, mmu-miR-205-5p, mmu-miR-206-3p, mmu-miR-207, mmu-miR-208a-5p, mmu-miR-20a-5p, mmu-miR-210-3p, mmu-miR-211-5p, mmu-miR-212-3p, mmu-miR-2136, mmu-miR-214-3p, mmu-miR-217-5p, mmu-miR-218-5p, mmu-miR-2183, mmu-miR-219a-5p, mmu-miR-21a-3p, mmu-miR-22-3p, mmu-miR-223-3p, mmu-miR-23a-3p,
mmu-miR-23b-3p, mmu-miR-24-3p, mmu-miR-25-3p, mmu-miR-26a-5p, mmu-miR-27a-3p, mmu-miR-27a-5p, mmu-miR-27b-3p, mmu-miR-290a-5p, mmu-miR-291a-3p, mmu-miR-291b-3p, mmu-miR-292a-5p, mmu-miR-294-3p, mmu-miR-295-3p, mmu-miR-296-3p, mmu-miR-297a-5p, mmu-miR-297b-3p, mmu-miR-297b-5p, mmu-miR-297c-5p, mmu-miR-298-5p, mmu-miR-299a-3p, mmu-miR-29a-3p, mmu-miR-29b-2-5p, mmu-miR-29b-3p, mmu-miR-29c-3p, mmu-miR-301a-3p,
mmu-miR-301b-3p, mmu-miR-302a-3p, mmu-miR-302b-3p, mmu-miR-302d-3p, mmu-miR-3058-3p, mmu-miR-3058-5p, mmu-miR-3061-3p, mmu-miR-3064-3p, mmu-miR-3064-5p, mmu-miR-3065-5p, mmu-miR-3069-3p, mmu-miR-3071-5p, mmu-miR-3074-2-3p, mmu-miR-3078-5p, mmu-miR-3082-3p, mmu-miR-3082-5p, mmu-miR-3085-3p, mmu-miR-3086-3p, mmu-miR-3087-3p, mmu-miR-3089-5p, mmu-miR-3092-3p, mmu-miR-3095-3p, mmu-miR-3097-3p, mmu-miR-3097-5p, mmu-miR-3099-3p,
mmu-miR-30a-5p, mmu-miR-30b-5p, mmu-miR-30c-5p, mmu-miR-30d-5p, mmu-miR-30e-5p, mmu-miR-31-5p, mmu-miR-3100-3p, mmu-miR-3102-3p, mmu-miR-3102-5p, mmu-miR-3105-5p, mmu-miR-3106-5p, mmu-miR-3110-3p, mmu-miR-3110-5p, mmu-miR-32-5p, mmu-miR-320-3p, mmu-miR-322-5p, mmu-miR-323-3p, mmu-miR-324-3p, mmu-miR-324-5p, mmu-miR-325-3p, mmu-miR-327, mmu-miR-328-3p, mmu-miR-329-3p, mmu-miR-329-5p, mmu-miR-335-3p,
mmu-miR-335-5p, mmu-miR-337-3p, mmu-miR-337-5p, mmu-miR-338-5p, mmu-miR-339-5p, mmu-miR-340-5p, mmu-miR-342-3p, mmu-miR-343, mmu-miR-344-3p, mmu-miR-344d-3p, mmu-miR-344e-3p, mmu-miR-344f-5p, mmu-miR-345-3p, mmu-miR-3470a, mmu-miR-3470b, mmu-miR-3471, mmu-miR-3473a, mmu-miR-3473c, mmu-miR-3473d, mmu-miR-3474, mmu-miR-3475-3p, mmu-miR-34a-5p, mmu-miR-34b-5p, mmu-miR-350-3p, mmu-miR-351-5p,
mmu-miR-3572-3p, mmu-miR-362-3p, mmu-miR-362-5p, mmu-miR-363-3p, mmu-miR-367-3p, mmu-miR-370-3p, mmu-miR-374c-5p, mmu-miR-375-3p, mmu-miR-376c-3p, mmu-miR-377-3p, mmu-miR-378a-3p, mmu-miR-380-3p, mmu-miR-381-3p, mmu-miR-384-5p, mmu-miR-3969, mmu-miR-3970, mmu-miR-410-3p, mmu-miR-411-5p, mmu-miR-421-3p, mmu-miR-421-5p, mmu-miR-425-5p, mmu-miR-431-5p, mmu-miR-434-3p, mmu-miR-448-3p, mmu-miR-449a-5p,
mmu-miR-450b-5p, mmu-miR-451a, mmu-miR-452-5p, mmu-miR-466a-3p, mmu-miR-466a-5p, mmu-miR-466b-3p, mmu-miR-466b-5p, mmu-miR-466c-3p, mmu-miR-466c-5p, mmu-miR-466d-3p, mmu-miR-466d-5p, mmu-miR-466e-3p, mmu-miR-466e-5p, mmu-miR-466f, mmu-miR-466f-3p, mmu-miR-466h-3p, mmu-miR-466h-5p, mmu-miR-466i-3p, mmu-miR-466i-5p, mmu-miR-466j, mmu-miR-466k, mmu-miR-466l-3p, mmu-miR-466l-5p, mmu-miR-466m-3p, mmu-miR-466m-5p,
mmu-miR-466n-3p, mmu-miR-466n-5p, mmu-miR-466o-3p, mmu-miR-466o-5p, mmu-miR-466p-3p, mmu-miR-466p-5p, mmu-miR-466q, mmu-miR-467f, mmu-miR-467g, mmu-miR-471-3p, mmu-miR-488-3p, mmu-miR-489-3p, mmu-miR-491-5p, mmu-miR-495-3p, mmu-miR-497a-5p, mmu-miR-503-5p, mmu-miR-505-5p, mmu-miR-5101, mmu-miR-5104, mmu-miR-5106, mmu-miR-511-3p, mmu-miR-511-5p, mmu-miR-5110, mmu-miR-5114, mmu-miR-5119,
mmu-miR-5122, mmu-miR-5124a, mmu-miR-5125, mmu-miR-5126, mmu-miR-5127, mmu-miR-5133, mmu-miR-532-3p, mmu-miR-539-3p, mmu-miR-539-5p, mmu-miR-541-5p, mmu-miR-542-3p, mmu-miR-544-5p, mmu-miR-546, mmu-miR-582-5p, mmu-miR-590-3p, mmu-miR-592-5p, mmu-miR-653-5p, mmu-miR-654-3p, mmu-miR-665-3p, mmu-miR-667-3p, mmu-miR-668-3p, mmu-miR-669a-3-3p, mmu-miR-669a-3p, mmu-miR-669a-5p, mmu-miR-669c-3p,
mmu-miR-669e-5p, mmu-miR-669f-3p, mmu-miR-669f-5p, mmu-miR-669h-3p, mmu-miR-669i, mmu-miR-669j, mmu-miR-669k-3p, mmu-miR-669l-5p, mmu-miR-669m-3p, mmu-miR-669m-5p, mmu-miR-669n, mmu-miR-669o-3p, mmu-miR-669p-5p, mmu-miR-672-3p, mmu-miR-672-5p, mmu-miR-673-5p, mmu-miR-674-5p, mmu-miR-676-3p, mmu-miR-677-5p, mmu-miR-684, mmu-miR-686, mmu-miR-690, mmu-miR-6902-3p, mmu-miR-692, mmu-miR-693-5p,
mmu-miR-694, mmu-miR-6948-5p, mmu-miR-696, mmu-miR-6999-3p, mmu-miR-700-3p, mmu-miR-7008-3p, mmu-miR-7013-3p, mmu-miR-7026-3p, mmu-miR-703, mmu-miR-7053-3p, mmu-miR-706, mmu-miR-709, mmu-miR-712-5p, mmu-miR-717, mmu-miR-721, mmu-miR-7214-5p, mmu-miR-7234-5p, mmu-miR-741-3p, mmu-miR-742-3p, mmu-miR-743a-3p, mmu-miR-743b-3p, mmu-miR-743b-5p, mmu-miR-758-3p, mmu-miR-761, mmu-miR-764-5p,
mmu-miR-7681-5p, mmu-miR-770-3p, mmu-miR-7a-1-3p, mmu-miR-7a-2-3p, mmu-miR-7a-5p, mmu-miR-7b-5p, mmu-miR-802-5p, mmu-miR-8103, mmu-miR-872-5p, mmu-miR-874-3p, mmu-miR-875-3p, mmu-miR-875-5p, mmu-miR-876-3p, mmu-miR-876-5p, mmu-miR-878-5p, mmu-miR-881-3p, mmu-miR-882, mmu-miR-883a-5p, mmu-miR-883b-5p, mmu-miR-9-5p, mmu-miR-92a-2-5p, mmu-miR-92a-3p, mmu-miR-92b-3p, mmu-miR-93-5p, mmu-miR-96-3p,
mmu-miR-99a-5p, mmu-miR-99b-5p
